# negative regulation of cardiac muscle tissue regeneration (GO:1905179)

Organism: Homo sapiens
Source: miEAA, GO Annotations indirect mature

microRNAs (439):
hsa-miR-34a-5p, hsa-miR-6089, hsa-miR-615-5p, hsa-miR-5191, hsa-let-7f-5p, hsa-miR-365b-3p, hsa-miR-548x-3p, hsa-miR-3672, hsa-miR-548ae-3p, hsa-miR-429, hsa-miR-1908-5p, hsa-miR-3658, hsa-miR-1537-5p, hsa-miR-6855-5p, hsa-miR-4500, hsa-miR-4685-3p, hsa-miR-212-3p, hsa-miR-96-5p, hsa-miR-1293, hsa-miR-892c-5p, hsa-miR-28-5p, hsa-miR-6765-5p, hsa-miR-6734-3p, hsa-miR-6825-5p, hsa-miR-1207-5p,
hsa-miR-942-5p, hsa-miR-4778-3p, hsa-miR-576-5p, hsa-miR-4667-5p, hsa-miR-5685, hsa-miR-6832-5p, hsa-miR-7704, hsa-miR-1197, hsa-miR-148b-3p, hsa-miR-6818-5p, hsa-miR-642b-3p, hsa-miR-493-5p, hsa-miR-6732-5p, hsa-miR-3202, hsa-miR-3180, hsa-miR-3196, hsa-miR-4434, hsa-miR-4743-3p, hsa-miR-30b-3p, hsa-let-7f-1-3p, hsa-miR-6074, hsa-miR-3665, hsa-miR-548m, hsa-miR-449b-5p, hsa-miR-548z,
hsa-miR-6124, hsa-miR-372-3p, hsa-miR-4731-5p, hsa-miR-101-3p, hsa-miR-3148, hsa-miR-6886-3p, hsa-miR-3140-3p, hsa-miR-509-3-5p, hsa-miR-6737-5p, hsa-miR-548aj-3p, hsa-miR-5701, hsa-miR-133a-3p, hsa-miR-4999-5p, hsa-miR-22-3p, hsa-miR-519d-3p, hsa-miR-4672, hsa-miR-3937, hsa-miR-4748, hsa-miR-3659, hsa-miR-3139, hsa-miR-4533, hsa-miR-4676-3p, hsa-miR-4282, hsa-miR-4645-5p, hsa-miR-3679-5p,
hsa-miR-519b-3p, hsa-miR-142-3p, hsa-miR-519c-3p, hsa-miR-6887-3p, hsa-miR-544b, hsa-miR-3663-3p, hsa-miR-581, hsa-miR-6885-5p, hsa-miR-8485, hsa-miR-4742-5p, hsa-miR-708-5p, hsa-miR-892c-3p, hsa-miR-7151-5p, hsa-miR-452-5p, hsa-miR-6799-5p, hsa-miR-363-3p, hsa-miR-657, hsa-miR-548ag, hsa-miR-4732-5p, hsa-miR-194-5p, hsa-miR-639, hsa-miR-5088-3p, hsa-miR-6735-5p, hsa-miR-367-5p, hsa-let-7c-5p,
hsa-miR-519a-3p, hsa-miR-219b-5p, hsa-miR-34c-5p, hsa-miR-6866-5p, hsa-miR-4527, hsa-miR-637, hsa-miR-520h, hsa-miR-20a-5p, hsa-miR-3147, hsa-miR-6753-3p, hsa-miR-1229-3p, hsa-miR-512-5p, hsa-miR-4516, hsa-miR-4504, hsa-miR-6765-3p, hsa-miR-4718, hsa-miR-499a-5p, hsa-miR-5571-5p, hsa-miR-3689b-3p, hsa-miR-5000-3p, hsa-miR-6819-5p, hsa-miR-122b-5p, hsa-miR-335-3p, hsa-miR-3714, hsa-miR-152-3p,
hsa-miR-6796-5p, hsa-miR-6864-3p, hsa-miR-6763-5p, hsa-miR-548e-3p, hsa-miR-10b-5p, hsa-miR-370-3p, hsa-miR-4436a, hsa-miR-186-3p, hsa-miR-6854-5p, hsa-miR-6779-5p, hsa-miR-548am-3p, hsa-miR-15b-5p, hsa-miR-98-3p, hsa-miR-4296, hsa-miR-132-3p, hsa-miR-4648, hsa-miR-6790-5p, hsa-miR-519e-3p, hsa-miR-4483, hsa-miR-202-3p, hsa-miR-4322, hsa-miR-455-5p, hsa-miR-6893-3p, hsa-miR-4290, hsa-miR-6501-3p,
hsa-miR-5696, hsa-miR-486-3p, hsa-miR-578, hsa-miR-4478, hsa-miR-6828-3p, hsa-miR-567, hsa-miR-4276, hsa-miR-4747-5p, hsa-miR-1288-3p, hsa-miR-5694, hsa-miR-7162-3p, hsa-miR-6880-5p, hsa-miR-548v, hsa-miR-450a-2-3p, hsa-miR-345-5p, hsa-miR-4632-5p, hsa-miR-589-3p, hsa-miR-4488, hsa-miR-548bb-3p, hsa-miR-7852-3p, hsa-miR-302f, hsa-miR-4689, hsa-miR-6511a-5p, hsa-miR-6785-5p, hsa-miR-4254,
hsa-miR-6883-5p, hsa-miR-182-5p, hsa-miR-448, hsa-miR-938, hsa-miR-181a-5p, hsa-miR-4260, hsa-miR-548h-3p, hsa-miR-147a, hsa-miR-663a, hsa-miR-6768-5p, hsa-miR-6801-5p, hsa-miR-1267, hsa-miR-329-5p, hsa-miR-4729, hsa-miR-3180-3p, hsa-miR-373-5p, hsa-miR-548j-3p, hsa-miR-3150b-3p, hsa-miR-4455, hsa-miR-30a-3p, hsa-miR-645, hsa-miR-149-3p, hsa-miR-4463, hsa-miR-4310, hsa-miR-7157-5p,
hsa-miR-1248, hsa-miR-570-3p, hsa-miR-654-3p, hsa-miR-1185-2-3p, hsa-miR-16-5p, hsa-miR-873-3p, hsa-miR-125a-5p, hsa-miR-365a-3p, hsa-miR-4763-3p, hsa-miR-590-3p, hsa-miR-3689d, hsa-miR-449b-3p, hsa-miR-5572, hsa-miR-8089, hsa-miR-1304-5p, hsa-miR-4789-5p, hsa-miR-3175, hsa-miR-33b-3p, hsa-miR-4681, hsa-miR-6798-5p, hsa-miR-335-5p, hsa-let-7g-5p, hsa-miR-1825, hsa-miR-506-5p, hsa-miR-505-5p,
hsa-miR-561-3p, hsa-miR-6827-5p, hsa-miR-200b-3p, hsa-miR-20b-5p, hsa-miR-4700-3p, hsa-miR-6752-3p, hsa-miR-651-3p, hsa-miR-6503-5p, hsa-miR-509-5p, hsa-miR-146b-5p, hsa-miR-583, hsa-miR-196b-5p, hsa-let-7b-5p, hsa-miR-4505, hsa-miR-1288-5p, hsa-let-7d-5p, hsa-miR-323a-3p, hsa-let-7b-3p, hsa-miR-6842-5p, hsa-miR-4650-3p, hsa-miR-4659b-3p, hsa-miR-6804-3p, hsa-miR-3169, hsa-miR-6884-5p, hsa-miR-548aq-3p,
hsa-let-7a-3p, hsa-miR-1185-5p, hsa-miR-2277-3p, hsa-miR-7110-5p, hsa-miR-7109-5p, hsa-miR-3617-5p, hsa-miR-6882-3p, hsa-miR-7151-3p, hsa-miR-6873-5p, hsa-miR-4700-5p, hsa-miR-767-3p, hsa-miR-299-5p, hsa-miR-6816-5p, hsa-miR-200c-3p, hsa-miR-6508-3p, hsa-miR-6722-3p, hsa-miR-4268, hsa-miR-4458, hsa-miR-1185-1-3p, hsa-miR-208a-3p, hsa-miR-4464, hsa-miR-3150a-3p, hsa-miR-4537, hsa-miR-196a-5p, hsa-miR-5196-5p,
hsa-miR-221-3p, hsa-miR-1909-5p, hsa-miR-323a-5p, hsa-miR-6780a-5p, hsa-miR-548ba, hsa-miR-6749-5p, hsa-miR-7974, hsa-miR-1911-3p, hsa-miR-3170, hsa-miR-15a-5p, hsa-miR-6787-5p, hsa-miR-3668, hsa-miR-190a-5p, hsa-miR-520a-3p, hsa-miR-4697-5p, hsa-miR-153-3p, hsa-miR-146a-5p, hsa-miR-4257, hsa-miR-106a-5p, hsa-miR-6793-3p, hsa-miR-548ai, hsa-miR-148a-5p, hsa-miR-3927-3p, hsa-miR-6887-5p, hsa-miR-423-3p,
hsa-miR-6795-5p, hsa-miR-218-5p, hsa-miR-1273h-5p, hsa-miR-6803-3p, hsa-miR-665, hsa-miR-4728-5p, hsa-let-7e-5p, hsa-miR-3912-5p, hsa-miR-5681a, hsa-miR-1233-5p, hsa-miR-4769-5p, hsa-miR-106b-5p, hsa-miR-641, hsa-miR-203a-5p, hsa-miR-5787, hsa-miR-221-5p, hsa-miR-4652-3p, hsa-miR-542-3p, hsa-miR-7843-5p, hsa-miR-572, hsa-miR-4717-3p, hsa-miR-449a, hsa-miR-4531, hsa-miR-187-5p, hsa-miR-4295,
hsa-miR-328-5p, hsa-miR-6500-5p, hsa-miR-4719, hsa-miR-4289, hsa-miR-4418, hsa-miR-4281, hsa-miR-4659a-3p, hsa-miR-642a-3p, hsa-miR-4643, hsa-miR-5584-5p, hsa-miR-195-5p, hsa-let-7f-2-3p, hsa-miR-4255, hsa-miR-155-5p, hsa-miR-6812-5p, hsa-miR-4436b-3p, hsa-miR-619-3p, hsa-miR-4682, hsa-miR-1972, hsa-miR-6805-5p, hsa-miR-8078, hsa-miR-2355-5p, hsa-miR-4721, hsa-miR-503-5p, hsa-miR-4287,
hsa-miR-4633-3p, hsa-miR-3616-3p, hsa-miR-6815-5p, hsa-miR-222-3p, hsa-miR-6802-5p, hsa-miR-6874-5p, hsa-miR-17-5p, hsa-miR-7107-3p, hsa-miR-18a-3p, hsa-miR-6879-5p, hsa-miR-6752-5p, hsa-miR-6721-5p, hsa-miR-1910-3p, hsa-miR-548d-3p, hsa-miR-1265, hsa-miR-3929, hsa-miR-95-3p, hsa-miR-558, hsa-miR-302c-3p, hsa-miR-6761-5p, hsa-miR-4291, hsa-miR-4654, hsa-miR-371b-5p, hsa-miR-98-5p, hsa-miR-1909-3p,
hsa-miR-4265, hsa-miR-4773, hsa-miR-939-5p, hsa-miR-515-3p, hsa-miR-3689a-3p, hsa-miR-4487, hsa-miR-30d-3p, hsa-miR-4784, hsa-miR-4724-5p, hsa-miR-6858-5p, hsa-miR-3605-5p, hsa-miR-4267, hsa-miR-548ah-3p, hsa-miR-198, hsa-miR-1343-5p, hsa-miR-616-5p, hsa-miR-145-5p, hsa-miR-455-3p, hsa-miR-5008-5p, hsa-miR-877-5p, hsa-miR-148a-3p, hsa-miR-6753-5p, hsa-miR-4658, hsa-miR-570-5p, hsa-miR-6759-5p,
hsa-miR-30e-3p, hsa-miR-93-5p, hsa-miR-302a-3p, hsa-miR-4690-3p, hsa-miR-4673, hsa-miR-4668-5p, hsa-let-7i-5p, hsa-miR-520f-3p, hsa-miR-520b-3p, hsa-miR-485-5p, hsa-miR-6865-5p, hsa-miR-548ac, hsa-miR-1260b, hsa-miR-124-3p, hsa-miR-24-3p, hsa-miR-6851-5p, hsa-miR-208b-3p, hsa-miR-582-5p, hsa-miR-2115-5p, hsa-miR-1303, hsa-miR-3689c, hsa-miR-506-3p, hsa-miR-1827, hsa-miR-8060, hsa-miR-4329,
hsa-miR-574-5p, hsa-miR-6831-5p, hsa-miR-6841-5p, hsa-let-7a-5p, hsa-miR-6778-5p, hsa-miR-1237-5p, hsa-miR-6847-5p, hsa-miR-298, hsa-miR-3160-3p, hsa-miR-3910, hsa-miR-6740-5p, hsa-miR-5581-3p, hsa-miR-5703, hsa-miR-192-5p
